# cytoplasmic stress granule assembly

Organism: Aspergillus nidulans FGSC A4
Source: Gene Ontology annotations
Aspect: biological process
Evidence codes: IBA biological aspect of ancestor; IEA electronic annotation

The aggregation, arrangement and bonding together of proteins and RNA molecules to form a cytoplasmic stress granule.

Genes annotated directly (2):
- ANIA_08268 (NTF2 and RRM domain protein): involved in, IBA; IEA
- ste20: involved in, IEA

Genes annotated directly: involved in, IBA (4):
ANIA_01055 ANIA_01325 ANIA_10164 dhh1

Identifier: GO:0034063
Parent terms: is a membraneless organelle assembly
